Organism: Homo sapiens
Source: miEAA, GO Annotations indirect mature

microRNAs (166):
hsa-let-7b-5p, hsa-let-7c-5p, hsa-miR-1-3p, hsa-miR-100-3p, hsa-miR-100-5p, hsa-miR-103a-2-5p, hsa-miR-106b-5p, hsa-miR-10b-3p, hsa-miR-124-3p, hsa-miR-125a-5p, hsa-miR-125b-1-3p, hsa-miR-1266-3p, hsa-miR-128-3p, hsa-miR-129-5p, hsa-miR-1294, hsa-miR-1304-3p, hsa-miR-1305, hsa-miR-130a-3p, hsa-miR-135a-5p, hsa-miR-135b-5p, hsa-miR-137-3p, hsa-miR-141-3p, hsa-miR-153-3p, hsa-miR-17-5p, hsa-miR-181a-5p,
hsa-miR-181b-5p, hsa-miR-181c-5p, hsa-miR-181d-5p, hsa-miR-192-5p, hsa-miR-193b-5p, hsa-miR-197-5p, hsa-miR-19a-3p, hsa-miR-19b-3p, hsa-miR-20a-5p, hsa-miR-20b-5p, hsa-miR-21-5p, hsa-miR-215-5p, hsa-miR-22-3p, hsa-miR-24-3p, hsa-miR-26b-5p, hsa-miR-27a-3p, hsa-miR-27b-3p, hsa-miR-302b-5p, hsa-miR-302c-3p, hsa-miR-302d-5p, hsa-miR-30a-5p, hsa-miR-3132, hsa-miR-3135a, hsa-miR-3144-5p, hsa-miR-3152-3p,
hsa-miR-3170, hsa-miR-3187-3p, hsa-miR-3191-3p, hsa-miR-3199, hsa-miR-32-5p, hsa-miR-320e, hsa-miR-326, hsa-miR-330-5p, hsa-miR-331-3p, hsa-miR-335-3p, hsa-miR-335-5p, hsa-miR-338-3p, hsa-miR-33a-3p, hsa-miR-342-3p, hsa-miR-34a-5p, hsa-miR-3615, hsa-miR-3617-5p, hsa-miR-365a-5p, hsa-miR-365b-5p, hsa-miR-3667-3p, hsa-miR-3679-3p, hsa-miR-378a-5p, hsa-miR-3914, hsa-miR-3926, hsa-miR-409-3p,
hsa-miR-4284, hsa-miR-4292, hsa-miR-4307, hsa-miR-4316, hsa-miR-4435, hsa-miR-4446-5p, hsa-miR-4477a, hsa-miR-4480, hsa-miR-4506, hsa-miR-452-5p, hsa-miR-4650-3p, hsa-miR-4652-5p, hsa-miR-4659a-3p, hsa-miR-4659b-3p, hsa-miR-4667-5p, hsa-miR-4676-3p, hsa-miR-4691-5p, hsa-miR-4693-5p, hsa-miR-4698, hsa-miR-4700-5p, hsa-miR-4701-5p, hsa-miR-4716-5p, hsa-miR-4761-5p, hsa-miR-4772-3p, hsa-miR-4778-3p,
hsa-miR-490-5p, hsa-miR-5003-5p, hsa-miR-5008-5p, hsa-miR-511-5p, hsa-miR-515-5p, hsa-miR-519d-3p, hsa-miR-519d-5p, hsa-miR-519e-5p, hsa-miR-542-3p, hsa-miR-548c-3p, hsa-miR-548s, hsa-miR-550b-3p, hsa-miR-5680, hsa-miR-569, hsa-miR-5695, hsa-miR-574-3p, hsa-miR-588, hsa-miR-604, hsa-miR-607, hsa-miR-6089, hsa-miR-627-3p, hsa-miR-629-5p, hsa-miR-637, hsa-miR-641, hsa-miR-647,
hsa-miR-6505-5p, hsa-miR-652-3p, hsa-miR-6736-3p, hsa-miR-6740-5p, hsa-miR-6749-3p, hsa-miR-6752-3p, hsa-miR-6755-5p, hsa-miR-6756-3p, hsa-miR-6759-3p, hsa-miR-6762-3p, hsa-miR-6787-3p, hsa-miR-6791-5p, hsa-miR-6792-3p, hsa-miR-6800-3p, hsa-miR-6801-3p, hsa-miR-6804-5p, hsa-miR-6810-3p, hsa-miR-6810-5p, hsa-miR-6826-3p, hsa-miR-6830-3p, hsa-miR-6839-3p, hsa-miR-6852-5p, hsa-miR-6855-5p, hsa-miR-6875-3p, hsa-miR-6890-3p,
hsa-miR-7-5p, hsa-miR-7113-3p, hsa-miR-7152-5p, hsa-miR-7155-5p, hsa-miR-744-5p, hsa-miR-8052, hsa-miR-8063, hsa-miR-8089, hsa-miR-8485, hsa-miR-877-3p, hsa-miR-892c-3p, hsa-miR-9-3p, hsa-miR-92a-3p, hsa-miR-92b-3p, hsa-miR-93-3p, hsa-miR-93-5p

microRNA set: cardiac muscle tissue development (GO:0048738)
